# regulation of B cell proliferation

Organism: Homo sapiens
Source: Harmonizome dataset GO Biological Process Annotations 2023
Set type: biological process
Association: gene-biological process associations from curated gene annotations
Measurement: association by literature curation

Any process that modulates the frequency, rate or extent of B cell proliferation. (Gene Ontology, GO_0030888)

Genes (45):
AHR, AMH, ATM, BCL2, BST1, CD22, CD300A, CD320, CD38, CD40, CD74, CD81, CHRNB2, CLCF1, CTLA4, EPHB2, FCGR2B, FCRL3, GPR183, IKZF3, IL10, IL2, IL21, IL4, IL7,
IRS2, LYN, MEF2C, MNDA, MZB1, NCKAP1L, NFATC2, PTPRC, RC3H1, SASH3, TFRC, TIRAP, TLR9, TNFRSF13B, TNFRSF13C, TNFRSF21, TNFRSF4, TNFSF13B, TYROBP, VAV3

Link: http://amigo.geneontology.org/amigo/term/GO_0030888
